ovulation from ovarian follicle (GO:0001542)
Rattus norvegicus, miEAA, GO Annotations indirect mature

microRNAs (9):
- rno-miR-212-3p
- rno-miR-200a-3p
- rno-miR-132-3p
- rno-miR-140-5p
- rno-miR-34a-5p
- rno-miR-29b-3p
- rno-miR-93-5p
- rno-miR-138-5p
- rno-miR-9a-5p
